# neuromuscular process

Organism: Canis lupus familiaris
Source: Gene Ontology annotations
Aspect: biological process
Evidence codes: IBA biological aspect of ancestor; IEA electronic annotation

Any process pertaining to the functions of the nervous and muscular systems of an organism.

Genes annotated directly (1):
- OPA3 (outer mitochondrial membrane lipid metabolism regulator OPA3): involved in, IBA

Genes annotated directly: involved in, IEA (8):
- DCTN1 (dynactin subunit 1)
- EDNRA (endothelin receptor type A)
- HOXA1 (homeobox A1)
- KCNA1 (potassium voltage-gated channel subfamily A member 1)
- KCNQ1 (potassium voltage-gated channel subfamily Q member 1)
- MYCBP2 (MYC binding protein 2)
- STRA6 (signaling receptor and transporter of retinol STRA6)
- UBA5 (ubiquitin like modifier activating enzyme 5)

Further genes annotated to more specific terms (37):
- CDH23 (cadherin related 23)
- CHRNA1 (cholinergic receptor nicotinic alpha 1 subunit)
- CHRNB1 (cholinergic receptor nicotinic beta 1 subunit)
- CHRND (cholinergic receptor nicotinic delta subunit)
- CHRNG (cholinergic receptor nicotinic gamma subunit)
- CLRN1 (clarin 1)
- CTNNA2 (catenin alpha 2)
- DRD3 (dopamine receptor D3)
- GAA (alpha glucosidase)
- GLRB (glycine receptor beta)
- KCNMA1 (potassium calcium-activated channel subfamily M alpha 1)
- MB (myoglobin)
- MYH14 (myosin heavy chain 14)
- MYH3 (myosin heavy chain 3)
- MYH8 (myosin heavy chain 8)
- MYO7A (myosin VIIA)
- NEUROG1 (neurogenin 1)
- NLGN2 (neuroligin 2)
- NPR2 (natriuretic peptide receptor 2)
- PCDH15 (protocadherin related 15)
- RCSD1 (RCSD domain containing 1)
- SHANK1 (SH3 and multiple ankyrin repeat domains 1)
- SHANK3 (SH3 and multiple ankyrin repeat domains 3)
- STAC (SH3 and cysteine rich domain)
- STAC2 (SH3 and cysteine rich domain 2)
- SYNM (synemin)
- TCAP (titin-cap)
- TIFAB (TIFA inhibitor)
- TMEM150C (transmembrane protein 150C)
- TNNI1 (troponin I1, slow skeletal type)
- TNNI2 (troponin I2, fast skeletal type)
- TNNI3 (troponin I3, cardiac type)
- TNNT1 (troponin T1, slow skeletal type)
- TNNT3 (troponin T3, fast skeletal type)
- UCN (urocortin)
- USH1C (USH1 protein network component harmonin)
- USH1G (USH1 protein network component sans)

Identifier: GO:0050905
Synonyms: neuromotor process; neuromuscular physiological process
Parent terms: is a nervous system process
Child terms with annotated genes: startle response (6); musculoskeletal movement (19); neuromuscular process controlling posture (1); neuromuscular process controlling balance (12)
